Gene list: OVARY
Species: Homo sapiens
Database: Enrichr library TISSUES Experimental 2025
Set type: genes or proteins expressed in a tissue or cell type
Resource: https://tissues.jensenlab.org/Search

Genes (750):
AADACL2, ABCA10, ABCA4, ABCA8, ABCC12, ABCC6, ABHD16A, ABI3BP, ACAA2, ACHE, ACOT6, ACOT9, ACSM1, ACSM3, ACSS3, ACTL6A, ACTR2, ADAM2, ADAMDEC1, ADAMTS20, ADD2, ADIPOR1, AFF1, AFM, AHCTF1,
AIDA, AKAP12, AKAP4, ALG2, ALKBH5, AMBP, AMN, AMY2A, ANKRD17, ANKRD33B, ANO6, ANTXR1, AP1G1, AP1M2, AP2M1, AP3D1, APOA5, APOB, APPBP2, ARHGAP5, ARL6IP1, ARL8B, ARRDC3, ASAH1, ATMIN,
ATP13A3, ATP1A3, ATP5F1A, ATP5PD, ATP6V0A4, ATP6V0E1, ATP6V1B2, ATRNL1, B3GNT6, BAMBI, BCAS2, BCL6, BHLHE40, BHLHE41, BIRC2, BLM, BNIPL, BRD2, BRIX1, BROX, BTG1, BTG2, C1QL3, C4A, C4B,
C8A, CA1, CA13, CA2, CACNG1, CACNG5, CACYBP, CALHM3, CAMK2N2, CAPN2, CAPRIN1, CARTPT, CAVIN1, CCAR1, CCDC47, CCNI2, CCNP, CCR9, CCSER1, CCT5, CD300A, CD300LF, CDC42BPB, CDH11, CEACAM1,
CEACAM18, CEBPZ, CELA2A, CELA3A, CELA3B, CEP20, CFAP100, CFAP97D1, CHODL, CHRNA1, CHST15, CIMIP2A, CIRBP, CLASP1, CLASP2, CLEC18A, CLEC18B, CLEC18C, CLIC1, CLIC4, CLIC5, CLIP4, CLPS, CLRN3, CLU,
CNIH2, CNN1, CNN3, CNTD1, CNTN1, COL14A1, COL1A2, COL6A2, CORO1C, CORO6, CORO7-PAM16, CPA1, CPA2, CPB1, CPED1, CREBRF, CRIM1, CRKL, CSDC2, CSGALNACT1, CSRNP1, CSTF2T, CTNNAL1, CTRB1, CTRB2,
CTSD, CYP11A1, CYP26C1, CYP2E1, DCAF16, DCC, DCTN2, DDB1, DDN, DDX24, DDX39B, DDX46, DEK, DENND5A, DES, DGKI, DHRS7, DLL3, DNAH12, DNAH7, DNAJC5G, DNAJC6, DNM2, DOCK10, DOCK9,
DPEP1, DPYS, DPYSL3, DPYSL5, DQX1, DRC9, DRD4, DST, DUOXA1, DYNC1LI2, DYNLL2, EBPL, EDDM3B, EFTUD2, EGR1, EIF2S3B, EIF4A1, EIF5B, ELF3, EML5, EN1, ENAH, ENAM, EPM2AIP1, EPPK1,
EPS8, ERRFI1, EVPLL, EXOC3, EXOC4, EYA2, EZHIP, F7, FABP1, FAM114A1, FAM120AOS, FAM13B, FAM168B, FAM221B, FAM81B, FBL, FBXL5, FBXO11, FBXO32, FCN2, FDFT1, FERMT2, FGF10, FGF17, FGF3,
FGG, FHAD1, FHL2, FITM1, FLG2, FLNA, FLOT1, FLRT1, FOXC2, FSTL4, FUBP1, FUS, FXR1, FXYD1, GABRA2, GABRA6, GABRD, GADD45A, GAL3ST3, GLDC, GLIS1, GLO1, GLT6D1, GNAI3, GNAO1,
GNG11, GOLGB1, GPBP1, GPR15, GPR3, GTF2F1, GTF2F2, H1-0, H1-2, H1-6, H2AP, H4C7, HBA2, HBD, HBZ, HCN4, HDAC10, HDAC2, HDGF, HDGFL2, HECTD1, HEPACAM, HEPHL1, HESX1, HJURP,
HKDC1, HLA-B, HMGB1, HMGCS1, HNRNPA1, HNRNPA1L2, HNRNPA2B1, HNRNPA3, HNRNPCL1, HNRNPH2, HNRNPH3, HNRNPK, HNRNPL, HNRNPLL, HNRNPM, HNRNPU, HNRNPUL2, HOOK1, HROB, HS3ST1, HSBP1, HSD17B11, HSP90AA1, HSP90B1, HSPA1A,
HSPA1B, HSPA8, HSPB6, HSPH1, HTN3, HTRA3, IARS1, IDS, IER2, IER3, IFI16, IGF2BP1, IGF2R, IL18R1, IL32, INA, INSRR, INTS3, IPO7, ISLR2, ISM1, ITSN1, JAK1, JAKMIP2, KARS1,
KASH5, KCNJ12, KCNJ6, KCTD20, KCTD8, KDM1A, KIDINS220, KLF10, KLF11, KLF6, KLHL14, KLHL17, KLK6, KMT2E, KPNA5, KRT1, KRT12, KRT13, KRT14, KRT16, KRT17, KRT2, KRT222, KRT25, KRT26,
KRT27, KRT28, KRT3, KRT31, KRT32, KRT35, KRT36, KRT6A, KRT6B, KRT6C, KRT7, KRT71, KRT72, KRT74, KRT77, KRT78, KRT79, KRT84, KRTAP23-1, LAMA2, LAMC3, LCE3E, LCE5A, LCNL1, LDHAL6B,
LDHC, LINGO4, LIPJ, LIX1, LKAAEAR1, LMNA, LMNTD1, LMO7, LRPAP1, LSM10, LY6E, LYL1, LYRM1, LZIC, MAGED1, MAGED2, MAMDC2, MAP7D2, MARCHF10, MARCHF7, MAT2A, MED13L, MFAP3L, MFSD1, MGAT5B,
MIDN, MITD1, MLEC, MLLT11, MON2, MPPE1, MRFAP1L1, MRPL36, MS4A14, MS4A2, MSGN1, MSTN, MTA2, MTCH1, MTR, MTUS1, MUC5B, MUC6, MYBPC3, MYF6, MYH7B, MYLK, MYOZ1, NAALADL1, NAT10,
NBEAL1, NCOA4, NDNF, NDRG1, NDUFB10, NDUFV1, NEIL1, NELFA, NFE2L1, NFIL3, NFIX, NGRN, NHERF4, NID1, NKX2-8, NKX6-1, NKX6-2, NLRP5, NME2, NONO, NOP56, NOP58, NOXO1, NPM1, NPM2,
NR1D1, NR1D2, NREP, NRP2, NUCB1, NUCKS1, NUDT21, NUMA1, NUP98, NUPR1, OARD1, OAT, OLFML1, OLIG2, OR10G3, OR1K1, OR2D3, OR2K2, OR4C15, OR56B4, OR6F1, OR8K1, OSR2, OTOP3, PABPC4,
PAFAH1B1, PAPOLB, PBDC1, PBK, PBRM1, PCDH18, PCM1, PCNX1, PCYOX1, PDS5B, PER1, PFDN2, PHLDA2, PHOSPHO1, PIF1, PIP4K2B, PITPNA, PITPNB, PIWIL1, PLEKHG4, PLIN1, PLOD2, PLXNB3, PNLIP, PNLIPRP3,
PNN, PNRC1, PNRC2, PODN, POU2AF1, PPIAL4A, PPIL4, PPM1G, PPP1R12A, PPP1R15B, PPP6R1, PRAM1, PRELP, PRKACG, PRKDC, PROK1, PRPF19, PRR13, PSMB2, PSME1, PTBP1, PTCD3, PTGFRN, PTGIR, PTPN11,
PTPN21, PTPN5, QRFP, RABGAP1, RACK1, RAD21, RAD21L1, RAI1, RAN, RBBP7, RBBP8NL, RBM14-RBM4, RBM44, RBMX, RBMXL2, RBMXL3, REM2, RESP18, RFPL1, RFTN1, RGPD2, RGPD5, RGS2, RGS5, RHBDL1,
RNASE11, RNASE4, RNF130, RNF43, RPH3A, RPH3AL, RPL11, RPL18, RPL22L1, RPL23A, RPL32, RPL35A, RPL36A, RPL4, RPL6, RPLP0, RPN1, RPS10, RPS11, RPS13, RPS18, RPS19, RPS2, RPS3, RPS3A,
RPS8, RPS9, RRAGA, RSAD1, RTL4, SAFB, SALL4, SART3, SAXO5, SCAF8, SCARB2, SCN1A, SCRN1, SDK2, SDR16C5, SEC11C, SEC23A, SEC24B, SEC24C, SEMA3C, SEPTIN11, SEPTIN8, SERBP1, SERHL2, SERPING1,
SETD3, SF3B3, SH3BP1, SHISA6, SIMC1, SKIC3, SLC16A4, SLC1A2, SLC25A24, SLC25A3, SLC25A6, SLC35A5, SLC35F5, SLC39A5, SLC4A1, SLC51B, SLC6A20, SLC71A1, SLC9A4, SLCO5A1, SLITRK1, SMARCA1, SMC1B, SMC3, SMCHD1,
SMG7, SMIM15, SMIM24, SMPD4, SMR3B, SNAI3, SNRNP200, SNRNP35, SOX3, SPATA17, SPDYE1, SPDYE3, SPECC1L, SPSB1, SPTBN1, SRRM2, SRSF1, SRSF6, SRSF7, ST13, ST6GALNAC1, STAT1, STAT4, STATH, STMN2,
STT3A, SUCLG1, SULF1, SULT1C4, SULT4A1, SUN2, SYCP1, SYN3, SYNE1, SYS1, TAAR1, TACSTD2, TAF15, TAGLN, TAGLN3, TCEAL4, TCEAL9, TDRD6, TENM4, TENT2, TENT5A, TEX11, TEX14, TEX35, TFPI2,
TG, TGFBR2, TGM3, THRAP3, THRSP, TIA1, TJP3, TKT, TKTL1, TKTL2, TMEM121B, TMEM150C, TMEM167A, TMEM45B, TMEM59, TMEM59L, TNFAIP3, TNKS2, TNS2, TNXB, TP53I13, TPM2, TPRA1, TPTE, TRA2A,
TREML2, TRIB2, TRIM29, TRIM44, TRIM50, TSPAN1, TTC28, TUBA3D, TXNDC17, UACA, UBA3, UBE2Q2, UBR5, UBTF, ULBP2, UMAD1, UNC50, UNC93A, USO1, USP11, USP21, USP33, VARS1, WASHC4, WDFY4,
WDR83OS, WNK1, WNT7A, XDH, XK, XRCC6, XRN2, YBX3, YTHDF2, ZAR1L, ZFP90, ZFR, ZMAT5, ZMYM2, ZNF146, ZNF276, ZNF277, ZNF280A, ZNF285, ZNF395, ZNF474, ZNF559, ZNF641, ZNF704, ZNF84
